# Myoma

Organism: Homo sapiens
Source: DisGeNET, all sources
Class: Neoplastic Process

Score below 0.1, mostly text-mined (28):
HMGA2, ESR1, ESR2, PLAU, PRAP1, CAV1, CRP, CYP2B6, CYP19A1, ENG, FGF2, FGF7, GNAS, HOXA10, HOXA11, LEP, LIF, PAEP, SERPINE1, PDGFA, PGR, PLG, TERT, VEGFA, XRCC4,
HPSE, MUC16, DNAJB7

UMLS: C0027086
